Gene list: positive regulation of cell development (GO:0010720)
Species: Caenorhabditis elegans
Database: WormEnrichr library GO Biological Process AutoRIF
Set type: genes linked to the term through PubMed papers that mention both

Genes (82):
hsp-4, lin-23, rsks-1, cdc-25.1, tbx-9, sop-2, nmy-2, lin-28, F15E6.3, med-1, egl-1, hbl-1, egl-5, nhr-43, rab-5, ins-18, catp-6, elt-6, ced-9, ain-1, vps-52, puf-3, unc-63, ztf-17, end-1,
vab-3, ced-3, elt-2, saps-1, daf-2, lin-5, daf-12, prmt-1, sys-1, swsn-4, unc-38, vap-2, gem-1, skn-1, lin-29, wee-1.3, dre-1, lin-14, pie-1, mig-5, vps-34, unc-53, hsp-6, dsh-2, cki-1,
puf-5, elt-7, daf-5, daf-16, bed-3, pph-6, blmp-1, pal-1, rsy-1, age-1, apr-1, dyn-1, lst-4, wrm-1, lin-3, alg-1, lin-39, unc-5, asm-3, lin-26, gpr-1, let-23, pop-1, ins-1, daf-18,
lin-41, ced-4, gon-2, end-3, unc-29, daf-3, glp-1
